Organism: Danio rerio
Source: Gene Ontology annotations
Aspect: cellular component
Evidence codes: IEA electronic annotation

Genes annotated directly (2):
- rab11al (RAB11a, member RAS oncogene family, like): located in, IEA
- rab25a (RAB25, member RAS oncogene family a): located in, IEA

GO term: pseudopodium membrane
The portion of the plasma membrane surrounding a pseudopodium.
Identifier: GO:0031260
Parent terms: is a cell projection membrane; part of pseudopodium
